# intracellular cyclic nucleotide activated cation channel complex

Organism: Drosophila melanogaster
Source: Gene Ontology annotations
Aspect: cellular component
Evidence codes: IBA biological aspect of ancestor; IDA direct assay; ISS sequence or structural similarity; NAS non-traceable author statement

A protein complex that forms a transmembrane channel through which cations ions may pass in response to an intracellular cyclic nucleotide binding to the channel complex or one of its constituent parts.

Genes annotated directly (4):
- CG42260 (uncharacterized protein): part of, IBA; ISS PMID:12087135
- CngB (Cyclic nucleotide-gated ion channel subunit B): part of, IDA PMID:9512030; IBA; ISS PMID:12087135
- CngA (Cyclic nucleotide-gated ion channel subunit A): part of, NAS PMID:11208535; IDA PMID:7957070; IDA PMID:9512030; IDA PMID:9878057; 1 more
- Cngl (Cyclic nucleotide-gated ion channel-like): part of, ISS PMID:12087135

Identifier: GO:0017071
Parent terms: is a cation channel complex
